Cell type: T cells, Skeletal muscle
Species: Mus musculus
Database: singleCellBase
Papers: High-Dimensional Single-Cell Cartography Reveals Novel Skeletal Muscle-Resident Cell Populations
Tissue: Skeletal muscle

Markers, PMID 30922843 (3):
Cd3e, Cd3g, Cd3d
